Gene list: dyad
Species: Homo sapiens
Database: Harmonizome dataset GeneRIF Biological Term Annotations
Set type: biological term
Association: gene-biological term associations from literature-supported statements describing functions of genes
Measurement: association by literature curation

Genes (12):
CX3CL1 CX3CR1 FGF2 HADH JPH2 LRAT PARP1 PON1 RYR2 SDHB SDHC SDHD
